Gene set: GOBP_TRANSMISSION_OF_NERVE_IMPULSE
Species: Mus musculus
Database: MSigDB 2026.2.Mm, GO biological process
Description: transmission of nerve impulse
Exact source: GO:0019226

Members (117):
Agt Ank3 Asic5 Atp1a2 Atp1a3 Avp Avpr1a Bbs10 Cacna1a Cacna1e Cacna1i Cacnb4 Cacng2 Cacng3 Cacng4 Cacng5 Cacng7 Cacng8 Cartpt Chrm5 Chrna1 Chrna5 Chrna7 Chrnb4 Clcn1
Cldn19 Cntnap1 Cntnap2 Col6a1 Dcdc2a Dmrt3 Dpp6 Drd1 Drd5 Efr3b Fgf12 Fkbp1b Fmr1 Gba1 Ghrl Ghsr Glra1 Gper1 Gpr35 Gpr88 Gprin3 Gria1 Grik2 Grm7 Grp
Gsg1l Hcn1 Hcrt Ifng Il6 Itga2 Jam3 Kcna1 Kcna2 Kcnc4 Kcnd2 Kcnj8 Kcnk2 Kcnk4 Kcnma1 Kcnmb1 Kcnmb2 Kcnmb3 Kcnmb4 Kcnq2 Kcnq3 Litchi Mag Mtnr1b Mtor
Myh14 Nalcn Nalf1 Nfasc Npr2 Npy2r Nrcam Ntrk2 Ntrk3 Oprm1 Otoa P2rx1 P2rx2 P2rx3 P2rx4 P2rx7 Pafah1b1 Pak1 Pawr Penk Pmp22 Prx Pyy Rapgef4 Rgs21
S1pr1 Scn11a Scn1a Scn1b Scn2a Scn3a Scn4b Scn8a Scn9a Slco1b2 Sod1 Sptbn4 Tnr Trpa1 Tymp Unc79 Unc80
